Organism: Homo sapiens
Source: Probes & Drugs

Targets (12):
- ALDH1A1 (aldehyde dehydrogenase 1 family member A1): biochemical pActivity 5.65
- FTL (ferritin light chain): biochemical pActivity 4.65
- GAA (alpha glucosidase): biochemical pActivity 4.4
- HPGD (15-hydroxyprostaglandin dehydrogenase): biochemical pActivity 4.5
- HSD17B10 (hydroxysteroid 17-beta dehydrogenase 10): biochemical pActivity 4.5
- JAK2 (Janus kinase 2): cellular pActivity 5.55
- KMT2A (lysine methyltransferase 2A): biochemical pActivity 4.57
- MAPT (microtubule associated protein tau): biochemical pActivity 4.55
- MEN1 (menin 1): biochemical pActivity 4.57
- PKM (pyruvate kinase M1/2): biochemical pActivity 4.85
- POLB (DNA polymerase beta): biochemical pActivity 4.35
- TGR: biochemical pActivity 4.45

Compound: PD231728
